# KEGG_HEDGEHOG_SIGNALING_PATHWAY

Organism: Homo sapiens
Source: MSigDB 2026.2.Hs, KEGG legacy pathways

Hedgehog signaling pathway. The Hedgehog (Hh) family of secreted signaling proteins plays a crucial role in development of diverse animal phyla, from Drosophila to humans, regulating morphogenesis of a variety of tissues and organs. Hh signaling is also involved in control of stem cell proliferation in adult tissues and aberrant activation of the Hh pathway has been linked to multiple types of human cancer. Members of the Hh family bind to patched (ptc), thus releasing smoothened (smo) to transduce a signal. Transcriptional activation occurs through the GLI family of proteins resulting in activation of target genes.

Members (56):
- BMP2 (bone morphogenetic protein 2)
- BMP4 (bone morphogenetic protein 4)
- BMP5 (bone morphogenetic protein 5)
- BMP6 (bone morphogenetic protein 6)
- BMP7 (bone morphogenetic protein 7)
- BMP8A (bone morphogenetic protein 8a)
- BMP8B (bone morphogenetic protein 8b)
- BTRC (beta-transducin repeat containing E3 ubiquitin protein ligase)
- CSNK1A1 (casein kinase 1 alpha 1)
- CSNK1A1L (casein kinase 1 alpha 1 like)
- CSNK1D (casein kinase 1 delta)
- CSNK1E (casein kinase 1 epsilon)
- CSNK1G1 (casein kinase 1 gamma 1)
- CSNK1G2 (casein kinase 1 gamma 2)
- CSNK1G3 (casein kinase 1 gamma 3)
- DHH (desert hedgehog signaling molecule)
- FBXW11 (F-box and WD repeat domain containing 11)
- GAS1 (growth arrest specific 1)
- GLI1 (GLI family zinc finger 1)
- GLI2 (GLI family zinc finger 2)
- GLI3 (GLI family zinc finger 3)
- GSK3B (glycogen synthase kinase 3 beta)
- HHIP (hedgehog interacting protein)
- IHH (Indian hedgehog signaling molecule)
- LRP2 (LDL receptor related protein 2)
- PRKACA (protein kinase cAMP-activated catalytic subunit alpha)
- PRKACB (protein kinase cAMP-activated catalytic subunit beta)
- PRKACG (protein kinase cAMP-activated catalytic subunit gamma)
- PRKX (protein kinase cAMP-dependent X-linked catalytic subunit)
- PTCH1 (patched 1)
- PTCH2 (patched 2)
- RAB23 (RAB23, member RAS oncogene family)
- SHH (sonic hedgehog signaling molecule)
- SMO (smoothened, frizzled class receptor)
- STK36 (serine/threonine kinase 36)
- SUFU (SUFU negative regulator of hedgehog signaling)
- WNT1 (Wnt family member 1)
- WNT10A (Wnt family member 10A)
- WNT10B (Wnt family member 10B)
- WNT11 (Wnt family member 11)
- WNT16 (Wnt family member 16)
- WNT2 (Wnt family member 2)
- WNT2B (Wnt family member 2B)
- WNT3 (Wnt family member 3)
- WNT3A (Wnt family member 3A)
- WNT4 (Wnt family member 4)
- WNT5A (Wnt family member 5A)
- WNT5B (Wnt family member 5B)
- WNT6 (Wnt family member 6)
- WNT7A (Wnt family member 7A)
- WNT7B (Wnt family member 7B)
- WNT8A (Wnt family member 8A)
- WNT8B (Wnt family member 8B)
- WNT9A (Wnt family member 9A)
- WNT9B (Wnt family member 9B)
- ZIC2 (Zic family zinc finger 2)

Exact source: hsa04340
